Organism: Canis lupus familiaris
Source: Gene Ontology annotations
Aspect: biological process
Evidence codes: IEA electronic annotation

Genes annotated directly (1):
- CFP (complement factor properdin): involved in, IEA

GO term: positive regulation of complement activation, alternative pathway
Any process that activates or increases the frequency, rate or extent of complement activation by the alternative pathway.
Identifier: GO:0045958
Synonyms: positive regulation of complement cascade, alternative pathway; up regulation of complement activation, alternative pathway; up-regulation of complement activation, alternative pathway; upregulation of complement activation, alternative pathway
Parent terms: is a regulation of complement activation, alternative pathway; is a positive regulation of innate immune response; is a positive regulation of complement activation
Regulates: positively regulates complement activation, alternative pathway
